Term: renal cortex (part 1 of 3)
Species: Sus scrofa
Database: TISSUES (Jensen lab), experiments channel; confidence from 1 to 5
Description: Cortex of kidney.
Identifier: BTO:0001166
Parent terms: part of kidney
Aspect: BrendaTissueOBO

Genes annotated directly: confidence 0, Array (3540):
A0A286ZW56_PIG A0A287AP59_PIG A0A287AW63_PIG A0A287B5P1_PIG A0A287B8J8_PIG A0A287BDN8_PIG A0A287BHN8_PIG A0A287BQ31_PIG A0A5G2QG23_PIG A0A5G2QGQ9_PIG A0A5G2QIM0_PIG A0A5G2QKY7_PIG A0A5G2QQM5_PIG A0A5G2QXZ6_PIG A0A5G2QZ01_PIG A0A5G2QZE0_PIG A0A5G2R0J5_PIG A0A5G2R0P8_PIG A0A5G2R693_PIG A0A5G2R6Z1_PIG A0A5G2RFA1_PIG A0A5G2RGZ8_PIG A0A5G2RNA6_PIG A1BG AAAS
AARS2 AASDHPPT ABCA1 ABCA3 ABCA6 ABCA7 ABCB1 ABCB6 ABCC1 ABCC10 ABCC3 ABCF1 ABCF2 ABCG5 ABCG8 ABHD1 ABHD10 ABHD11 ABHD14A ABHD15 ABHD18 ABHD4 ABI2 ABL1 ABL2
ABRACL ACAA1 ACAD10 ACAD9 ACAT2 ACBD4 ACBD6 ACKR5 ACOT4 ACOT6 ACOT8 ACOT9 ACP3 ACSM5 ACSS2 ACTR6 ACVRL1 ACYP1 ADA ADAM11 ADAM15 ADAM8 ADAMTS16 ADAMTS19 ADAMTS2
ADAMTS20 ADAMTS5 ADAMTS6 ADAMTSL1 ADAMTSL4 ADAP1 ADAP2 ADAR ADARB1 ADAT1 ADAT2 ADCY1 ADD2 ADGRA1 ADGRB2 ADGRB3 ADGRD1 ADGRG5 ADI1 ADNP2 ADORA1 ADPRH ADPRM ADPRS ADRA1B
ADRA2A ADRA2B ADRB1 ADSS2 AEN AFG2B AGAP2 AGAP3 AGBL5 AGTPBP1 AHSG AK1 AK5 AK8 AKAP7 AKIRIN2 AKR1B1 AKT2 AKT3 ALAS2 ALB ALDH16A1 ALDH1A1 ALDH1A2 ALDH1L2
ALG12 ALG14 ALG2 ALG5 ALKBH2 ALKBH4 ALKBH8 ALOX15B ALOX5 ALOX5AP AMBRA1 AMDHD1 AMELX AMER1 AMIGO2 AMIGO3 AMMECR1 AMOTL2 ANAPC10 ANAPC11 ANAPC15 ANGEL2 ANGPT4 ANK1 ANKH
ANKMY2 ANKRD11 ANKRD22 ANKRD33 ANKRD42 ANKRD49 ANKS3 ANKS4B ANKS6 ANKZF1 ANLN ANO9 ANP32E ANXA1 ANXA8 AP1AR AP1G2 AP1S1 AP1S2 AP4B1 AP5M1 APAF1 APBB1 APEX2 APH1B
APIP APLF APLP1 APOBEC3B APOOL APPL2 AQP11 AQP6 ARF3 ARHGAP23 ARHGAP30 ARHGAP36 ARHGAP39 ARHGAP45 ARHGAP6 ARHGDIB ARHGEF1 ARHGEF10L ARHGEF11 ARHGEF15 ARHGEF16 ARHGEF25 ARHGEF26 ARHGEF28 ARHGEF39
ARHGEF40 ARHGEF5 ARID3B ARID4A ARID5A ARK2C ARL10 ARL11 ARL2BP ARL4D ARMC7 ARPC3 ARRDC3 ARSG ART1 ASAH2 ASAP1 ASB15 ASB8 ASCL4 ASF1A ASNS ASNSD1 ASPHD2 ASTE1
ASXL1 ASXL3 ATAD2 ATF5 ATG12 ATG14 ATG16L1 ATG2A ATG9B ATL1 ATL3 ATOH8 ATP10A ATP10B ATP1B2 ATP4B ATP5ME ATP6V1C2 ATP6V1F ATP6V1G2 ATP8B2 ATR ATXN2L ATXN7L2 ATXN7L3
AURKB AVP AVPI1 AXIN2 AZIN2 B3GALT2 B3GLCT B3GNT5 B4GALNT1 B4GALNT2 B4GALT2 B9D2 BACC1 BACH2 BAG1 BAG2 BAG4 BAIAP2L1 BAMBI BANK1 BANP BAP1 BARD1 BAX BAZ1A
BBLN BBS12 BCAM BCAP29 BCAS1 BCAS4 BCCIP BCDIN3D BCL11A BCL7A BCL7B BCO1 BCOR BCORL1 BCS1L BDKRB2 BEST1 BET1 BFSP1 BHLHA9 BICD1 BICD2 BICRA BIN3 BLOC1S5
BLTP2 BLTP3B BLVRA BLVRB BMI1 BMP1 BMP3 BMP5 BMPER BMS1 BNIP1 BOD1 BOK BOLA1 BPIFA1 BPIFB2 BPIFC BRAT1 BRD7 BRINP2 BRPF3 BSPRY BTBD17 BTBD19 BTBD8
BTC BTG3 BUD23 BZW2 C11orf1 C11orf65 C11orf80 C12H17orf75 C12orf10 C12orf65 C14H22orf15 C14orf119 C15H2orf69 C15orf39 C15orf48 C19orf12 C19orf54 C1GALT1C1 C1orf112 C1orf131 C1QL3 C1QTNF7 C1RL C2 C20orf27
C21orf62 C2CD2 C2CD2L C2CD3 C2orf72 C2orf73 C2orf88 C3 C3H2orf42 C3orf18 C3orf67 C4H8orf33 C4orf33 C4orf46 C5 C5H22orf23 C5orf15 C5orf30 C5orf34 C6 C6H19orf18 C6H19orf33 C6H1orf174 C6orf62 C7orf50
C8G C8orf34 C9 C9orf131 CA10 CA11 CA13 CA5B CA9 CACNA1D CACNA1E CACNA2D1 CACNA2D2 CACNB3 CACNG1 CADM2 CADM3 CADM4 CADPS2 CALCR CALHM2 CALY CAMK1 CAMK2D CAMK2N1
CAMKK1 CAMKV CAMSAP1 CAMSAP2 CAMTA2 CAPN3 CAPN5 CAPRIN1 CAPRIN2 CARD19 CARM1 CARMIL1 CARS2 CASP10 CASP8AP2 CASP9 CASS4 CASZ1 CAVIN4 CBLN4 CBX4 CBX8 CBY2 CC2D1B CCAR2
CCDC102A CCDC107 CCDC12 CCDC120 CCDC125 CCDC126 CCDC137 CCDC14 CCDC15 CCDC191 CCDC22 CCDC24 CCDC28A CCDC30 CCDC33 CCDC59 CCDC60 CCDC61 CCDC66 CCDC69 CCDC74B CCDC80 CCDC81 CCDC90B CCDC92
CCL11 CCL17 CCL19 CCL24 CCL28 CCL4 CCM2 CCN4 CCN5 CCNB2 CCNJ CCNQ CCR10 CCSAP CCT8L2 CD19 CD22 CD247 CD248 CD2BP2 CD37 CD3E CD3G CD40LG CD44
CD48 CD53 CD68 CD69 CD72 CD8A CD93 CDC123 CDC25A CDC34 CDC37L1 CDC40 CDC42EP4 CDCA7L CDH13 CDH18 CDH23 CDH24 CDK11 CDK14 CDK15 CDK2 CDK2AP1 CDK3 CDKAL1
CDKL2 CDKN1A CDKN2C CDKN3 CDON CDPF1 CDR2L CDX2 CEACAM16 CEBPA CECR2 CELF1 CELF4 CELF6 CELSR3 CENPC CENPK CENPV CENPW CEP131 CEP135 CEP170B CEP20 CEP290 CEP57
CEP76 CEP85L CEP97 CERS6 CERT1 CFAP157 CFAP184 CFAP20 CFAP299 CFAP58 CFAP65 CFAP70 CFAP96 CFP CFTR CGN CGREF1 CGRRF1 CH25H CHAD CHADL CHCHD4 CHCHD5 CHD1 CHD1L
CHD7 CHEK1 CHL1 CHM CHMP1A CHMP6 CHN1 CHODL CHPF CHRD CHRDL2 CHRNA9 CHST12 CIART CIB2 CIBAR1 CIDEA CIDEC CIITA CITED4 CKAP2 CKM CLASRP CLC CLCF1
CLCN1 CLCN6 CLDN11 CLDN14 CLDN17 CLDN18 CLDN19 CLDN23 CLDN7 CLEC11A CLEC19A CLEC2B CLEC7A CLIP2 CLK3 CLMP CLN5 CLN8 CLSTN3 CMAS CMKLR1 CMTM5 CMTM7 CMTR2 CNIH1
CNIH3 CNKSR1 CNKSR2 CNKSR3 CNMD CNNM4 CNOT10 CNPY2 CNPY3 CNST CNTN1 CNTN3 CNTN4 CNTN6 CNTNAP1 CNTNAP5 COASY COG2 COL13A1 COL15A1 COL21A1 COL26A1 COL4A2 COL4A3 COL4A5
COL4A6 COL6A5 COL8A1 COL8A2 COL9A2 COLEC10 COLGALT2 COMMD2 COMMD3 COMMD8 COMTD1 COP1 COPS9 CORIN CORO1A CORO1C CORO6 COX18 CPA1 CPEB1 CPN1 CPNE5 CPSF2 CPSF4 CPT2
CPXM1 CRACR2A CRADD CREB3L4 CRISP2 CRLF3 CRLS1 CRNN CROT CRTAC1 CRTAP CRTC3 CRYBB2 CRYBG1 CRYGN CSAD CSF1 CSF2 CSF3 CSK CSKMT CSMD2 CSNK1G2 CSPG4 CSRNP1
CSTF2 CTCFL CTDP1 CTNNA2 CTNNBIP1 CTNNBL1 CTNND2 CTRL CTSO CUEDC1 CUL2 CUL4B CUL5 CUL7 CUTC CWC22 CXCR4 CXXC5 CYB561D1 CYB5D2 CYB5R3 CYBC1 CYP11A1 CYP1A2 CYP2B6B
CYP2C293 CYP2J34 CYP2U1 CYP2W1 CYP39A1 CYP4V2 CYP51A1 CYREN CYRIB DAP3 DAPK1 DARS2 DAZAP1 DBH DBNDD1 DBNL DCAF10 DCAF13 DCBLD1 DCLK2 DCLRE1A DCLRE1C DCTN2 DCTN3 DCUN1D4
DDIT4L DDN DDRGK1 DDX20 DDX23 DDX24 DDX31 DDX4 DDX42 DDX47 DDX52 DDX55 DDX56 DDX60 DENND2C DENND4B DENND5B DET1 DFFB DGAT1 DGKA DGKE DGKK DGKZ DGUOK
DHCR7 DHRS1 DHX29 DHX30 DHX36 DHX40 DHX58 DHX8 DIAPH3 DIO2 DIP2B DIPK1B DIPK2B DIS3L DIS3L2 DISP2 DISP3 DKK2 DLGAP2 DLK2 DLX1 DMAP1 DMRTA2 DMRTB1 DMTN
DNAAF5 DNAAF8 DNAH10 DNAH12 DNAH9 DNAJB14 DNAJB4 DNAJC12 DNAJC17 DNAJC2 DNAJC22 DNAJC27 DNAJC28 DNAJC5G DNAJC6 DNAJC9 DNAL1 DNAL4 DNALI1 DNHD1 DNPEP DNTTIP1 DOCK10 DOCK3 DOCK4
DOCK5 DOK1 DOK5 DOK7 DOLK DOLPP1 DPF1 DPF2 DPF3 DPH6 DPM2 DPP10 DPP3 DPT DPY19L4 DRAXIN DRC2 DRD2 DSG1 DSG2 DSP DSTYK DTWD1 DTX3 DTX3L
DUOX1 DUOX2 DUS1L DUSP13B DUSP2 DUSP28 DUSP5 DVL1 DYNC1I1 DYNC1I2 DYNLT3 DYRK2 DYRK3 DYSF DZIP1 DZIP1L DZIP3 E2F1 E2F3 E2F5 E2F6 E4F1 EBNA1BP2 EBP EBPL
ECD ECHDC3 EDA EDAR EDARADD EDC3 EDDM3B EDEM2 EDNRA EED EEF2K EEF2KMT EEIG2 EFCAB12 EFCAB6 EFL1 EFNA4 EFNA5 EFR3B EFS EGFL6 EGFL7 EGFLAM EGLN2 EHBP1
EID1 EIF2AK1 EIF2AK2 EIF2B2 EIF2B3 EIF2D EIF3D EIF3M EIF4E2 EIF4ENIF1 ELAC1 ELAC2 ELAPOR2 ELAVL3 ELF3 ELF4 ELK4 ELL ELMOD2 ELMOD3 ELOVL1 ELP5 EMC9 EME1 EMID1
EMILIN1 EMILIN3 EML2 EML3 EMX1 ENDOV ENGASE ENHO ENTPD8 ENTR1 ENTREP2 ENTREP3 EPB41L5 EPDR1 EPHA1 EPHA2 EPHA7 EPHB2 EPHB3 EPHB4 ERCC6 ERCC8 ERI1 ERICH1 ERICH3
ERMARD ERN1 ERO1B ESAM ESCO2-2 ESPN ESPNL ESRRB ETHE1 ETNK2 ETNPPL ETV1 ETV3 EVI2B EVI5 EVI5L EXD2 EXD3 EXO5 EXOC3L2 EXOC6 EXOG EXOSC1 EXOSC2 EXOSC3
EYA1 EZH1 F12 F1RF63_PIG F1RI37_PIG F1RN91_PIG F1RWE6_PIG F1RXJ3_PIG F1RXJ8_PIG F1RYH2_PIG F1S1H9_PIG F1S1S3_PIG F1S501_PIG F1S6W1_PIG F1S7L1_PIG F1SMF9_PIG F1SSN1_PIG F1SUX2_PIG FAIM FAM110B FAM114A1 FAM117A FAM117B FAM131C FAM133B
FAM149B1 FAM169A FAM170B FAM171A2 FAM171B FAM177B FAM178B FAM185A FAM193A FAM20C FAM217B FAM221B FAM222B FAM234B FAM3A FAM76B FAM78A FAM78B FAM89A FANCG FAP FAR2 FASTK FASTKD2 FASTKD3
FAT3 FBLN2 FBXL18 FBXL6 FBXO22 FBXO25 FBXO30 FBXO39 FBXO4 FBXO48 FBXW8 FCAMR FCGBP FCRLA FDPS FDXACB1 FECH FEM1C FFAR1 FFAR4 FGD5 FGF10 FGF21 FGF23 FGF8
FGF9 FGFR1 FGFR3 FGL2 FGR FHAD1 FHDC1 FHIP2B FHL3 FHL5 FIG4 FIGLA FILIP1L FITM1 FJX1 FKBP14 FKBP1B FKBPL FLOT2 FLT3 FLVCR1 FLYWCH1 FMN2 FN3KRP FNDC1
FNDC4 FNDC7 FNTB FOLH1B FOS FOXA2 FOXA3 FOXB1 FOXD4 FOXE3 FOXF2 FOXI2 FOXL1 FOXM1 FRG1 FRMD8 FRMPD2 FRS3 FSCN1 FSD1L FTH1 FTSJ1 FUBP3 FUNDC1 FUT2
FUT9 FXN FXR2 FXYD3 FXYD4 FXYD5 FZD10 FZD3 G2E3 G6PC3 GAA GABPB1 GADD45B GADD45G GALE GALK1 GALNT16 GALNT18 GALNT5 GALNT9 GALP GAN GAREM2 GARIN5A GARS1
GAS2L3 GAS7 GASK1A GATA2 GATA4 GATA5 GATA6 GCA GCAT GCC1 GCC2 GCKR GDAP1L1 GDF11 GDPD2 GDPD5 GEMIN2 GET1 GFER GFI1B GFRA4 GGA3 GGPS1 GGT7 GIPC2
GIT1 GJD4 GK5 GLA GLE1 GLI1 GLI2 GLI4 GLIPR1 GLIPR2 GLMN GLRX3 GLTPD2 GM2A GMPR GMPS GNA14 GNAZ GNB1L GNG14 GNL1 GNLY GNPAT GNRHR2 GOLGA2
GOLGB1 GOLT1B GON4L GON7 GOPC GORAB GPAM GPATCH1 GPATCH4 GPC1 GPC6 GPD1L GPD2 GPN1 GPR108 GPR160 GPR173 GPR176 GPR180 GPR183 GPR37 GPR37L1 GPR39 GPR52 GPR68
GPRC6A GPSM3 GPT GPX2 GPX7 GPX8 GRAMD1A GRAMD1C GRAMD4 GRAP2 GRB10 GREB1 GREB1L GRHL2 GRIA1 GRIK3 GRIK5 GRIN2A GRIN3A GRK5 GRK7 GRM7 GRP GSDMD GSDME
GSE1 GSKIP GSPT2 GSS GSTCD GTF2E2 GTF2H2C GTF2H3 GTF3A GTF3C1 GTF3C3 GTF3C6 GTPBP10 GTPBP2 GTPBP4 GUCY1A2 GUCY2D GULP1 GUSB GZMB GZMM H2AC1 H2AW HAND1 HAPLN3
HAS2 HAT1 HAUS7 HAVCR1 HAX1 HCLS1 HCRT HCST HDAC10 HDAC11 HDGFL1 HEATR1 HEBP2 HECA HECTD4 HELB HELLS HELQ HENMT1 HEPH HERC6 HES6 HEXIM1 HEXIM2 HEY2
HHEX HHIP HHIPL1 HID1 HINT3 HIPK3 HIRIP3 HK1 HK3 HLX HMBS HMCES HMGA2 HMGN3 HMGXB3 HMX1 HMX2 HMX3 HNRNPLL HOXA4 HOXB2 HOXB4 HOXB5 HOXB6 HOXB8
HOXC13 HOXD1 HOXD4 HP HPD HPS5 HPSE2 HS3ST3A1 HS6ST3 HSD11B1 HSD11B1L HSD17B1 HSD3B1 HSF1 HSF2 HSPA13 HSPA14 HSPB8 HSPB9 HTRA3 HTT HYPK I3L7K4_PIG I3LA07_PIG I3LFU3_PIG
I3LN83_PIG I3LND9_PIG I3LQ36_PIG ID1 ID4 IDO2 IER3 IER3IP1 IFFO2 IFI35 IFI44 IFIT2 IFNA1 IFRD2 IFT27 IFT38 IFT43 IFT54 IFT56 IFT57 IGF2BP1 IGFALS IGFBP6 IGSF1 IGSF8
IGSF9 IGSF9B IHH IKBIP IKBKB IKBKE IKBKG IKZF4 IL10RA IL11RA IL12A IL17RC IL17RD IL18BP IL18R1 IL21R IL22RA1 IL25 IL2RG IL34 ILDR2 ILKAP IMMP2L IMP3 IMPA1
INF2 ING1 ING3 INHBA INIP INKA2 INO80E INPP4B INPP5B INPP5D INPP5F INPP5J INS INSRR INSYN2A INTS1 INTS11 INTS2 INTS4 INTS5 INTS6L INTS8 IQSEC3 IQUB IRAK1BP1
IRAK2 IRF1 IRF2BP1 IRF6 IRF9 IRGQ ISG20L2 ISM1 ISM2 ISOC2 ISX ITFG2 ITGA11 ITGA2B ITGA5 ITGB6 ITGBL1 ITIH1 ITIH2 ITIH4 ITPKC ITPR3 IVL IZUMO2 JADE1
JADE3 JAG2 JAM2 JAM3 JMJD6 JMY JPH2 JPH4 JPT1 JUNB K7GRN6_PIG K7GSB8_PIG KASH5 KAT2A KATNAL2 KATNB1 KATNIP KBTBD3 KBTBD7 KCNA3 KCNB1 KCNC4 KCND2 KCND3 KCNE1
KCNG1 KCNG2 KCNG4 KCNH2 KCNIP1 KCNJ10 KCNJ11 KCNK15 KCNK17 KCNMA1 KCNN4 KCNQ5 KCTD10 KCTD11 KCTD12 KCTD17 KCTD20 KCTD6 KCTD7 KDELR3 KDF1 KDM3A KDM4C KDM6B KHDRBS3
KHNYN KIAA0513 KIAA0754 KIAA1217 KIAA1328 KIAA1614 KIAA1958 KIAA2012 KIF12 KIF1C KIF20B KIF24 KIF27 KIF2C KIF3B KIF3C KIFC3 KIRREL3 KISS1 KLC4 KLF1 KLF8 KLHDC4 KLHDC7A KLHDC7B
KLHDC8A KLHDC9 KLHL1 KLHL14 KLHL20 KLHL21 KLHL29 KLHL32 KLHL35 KLHL41 KLHL5 KMT2B KNDC1 KPNA7 KPTN KRT10 KRT15 KRT18 KRT25 KRT32 KRT72 KRT75 KRT82 KRTCAP3 KSR1
KTI12 KTN1 KY L1CAM L3MBTL2 L3MBTL3 LACTB LANCL1 LAPTM5 LARS2 LBP LCAT LCK LCMT2 LCN15 LCN2 LCN6 LCORL LCP1 LDB3 LDLRAD1 LDLRAD2 LEF1 LEMD2 LETM1
LETM2 LGALS1 LGALS3 LGI1 LGI3 LHFPL1 LHFPL7 LHX2 LHX6 LHX8 LIF LIMK1 LIMS2 LIN37 LIN54 LIN7B LINGO1 LINS1 LIPE LIPG LIPM LITAF LLPH LMBR1L LMLN
LMNA LMNB2 LMO3 LMTK1 LMX1B LNPK LNX2 LOC100124654 LOC100152206 LOC100152428 LOC100152566 LOC100152710 LOC100152712 LOC100152873 LOC100152878 LOC100153093 LOC100153094 LOC100153240 LOC100153719 LOC100154042 LOC100154323 LOC100154405 LOC100154757 LOC100154959 LOC100154979
LOC100155138 LOC100155759 LOC100156062 LOC100156107 LOC100156119 LOC100156142 LOC100156766 LOC100157017 LOC100157391 LOC100157785 LOC100157955 LOC100157987 LOC100158011 LOC100158167 LOC100511937 LOC100512174 LOC100512181 LOC100512210 LOC100512549 LOC100513362 LOC100513800 LOC100513863 LOC100513868 LOC100514009 LOC100514282
LOC100514860 LOC100514986 LOC100515166 LOC100515551 LOC100515784 LOC100515837 LOC100516084 LOC100516511 LOC100516631 LOC100517129 LOC100517649 LOC100517771 LOC100517900 LOC100518301 LOC100518330 LOC100519177 LOC100519366 LOC100519473 LOC100519506 LOC100519710 LOC100520042 LOC100520329 LOC100520342 LOC100520823 LOC100520991
LOC100520992 LOC100521140 LOC100521825 LOC100522263 LOC100523079 LOC100523310 LOC100524388 LOC100524508 LOC100524737 LOC100524873 LOC100525053 LOC100525471 LOC100620277 LOC100620521 LOC100621521 LOC100622424 LOC100623999 LOC100624086 LOC100624094 LOC100624149 LOC100624226 LOC100626318 LOC100627167 LOC100736569 LOC100736710
LOC100737060 LOC100737069 LOC100737912 LOC100737988 LOC100738412 LOC100738739 LOC100739490 LOC100739499 LOC102161654 LOC102164650 LOC102165149 LOC102165484 LOC102166678 LOC102167001 LOC106504191 LOC110255217 LOC110255232 LOC110255360 LOC110255374 LOC110258087 LOC110258131 LOC110258581 LOC110258722 LOC110258855 LOC110258939
LOC110259001 LOC110259265 LOC396787 LOC396795 LOC641352 LONRF1 LONRF2 LONRF3 LOXL1 LOXL2 LOXL4 LPIN1 LRATD1 LRCH2 LRFN3 LRIF1 LRIT2 LRP8 LRRC24 LRRC32 LRRC38 LRRC43 LRRC57 LRRC73 LRRC75B
LRRCC1 LRRFIP2 LRRK1 LRRN2 LRRTM3 LRSAM1 LRWD1 LSAMP LSM11 LSR LTBP2 LTBR LTV1 LY6H LY75 LYN LYPD1 LYPLA2 LYPLAL1 LYRM1 LYSMD4 LYVE1 LZTR1 LZTS3 MACO1
MACROH2A2 MAD2L1 MAFF MAFK MAGEB18 MAGI1 MAGI2 MAGIX MAGOHB MAIP1 MAMDC4 MAN2C1 MANBA MANSC4 MAP1B MAP1LC3A MAP2K5 MAP3K12 MAP3K20 MAP3K8 MAP6 MAP7D1 MAP9 MAPK4 MAPT
MARCHF8 MARCKS MARK1 MARK4 MAST2 MAST4 MASTL MATN2 MB21D2 MBD1 MBD6 MBOAT7 MC3R MCAM MCF2 MCHR1 MCM4 MCRS1 MDC1 MDFI MDGA2 MDK ME1 ME2 ME3
MED10 MED24 MED25 MED27 MED4 MED7 MED8 MEGF11 MEGF8 MEIS2 MEMO1 MEOX1 MEOX2 MEP1B MEPCE MESP1 MEST METAP1D METRNL METTL21A METTL22 METTL25B METTL5 MFAP2 MGAT2
MGAT3 MGAT4C MGAT5B MGME1 MGST2 MIB2 MICALL1 MICALL2 MICU3 MID2 MIDEAS MIER1 MINDY3 MINDY4 MIPEP MIR100 MIR105-2 MIR1285 MIR146B MIR184 MIR187 MIR196A-2 MIR205 MIR214 MIR218-1
MIR2411 MIR29C MIR30D MIR323 MIR34A MIR411 MIR429 MIR504 MIR505 MIR551A MIR652 MIR9-1 MIR95 MIR98 MIR99B MIRLET7I MIS18BP1 MKRN1 MKRN2 MKS1 MLH1 MLLT3 MLST8 MLX MMAB
MMACHC MMD MMGT1 MMP1 MMP14 MMP16 MMP23 MMP24 MMP7 MN1 MNDA MNMIP1 MNX1 MOB3C MOB4 MOCS2 MOGAT2 MON1B MORC3 MOV10 MPHOSPH8 MPI MPP7 MPZL3 MRC1
MRE11 MRM1 MRM3 MROH6 MRPL12 MRPL14 MRPL2 MRPL20 MRPL22 MRPL24 MRPL28 MRPL35 MRPL46 MRPS11 MRPS17 MRPS18A MRPS18B MRPS25 MRPS27 MRPS28 MRPS30 MRPS31 MRPS6 MRPS7 MRS2
MS4A12 MSANTD2 MSANTD3-TMEFF1 MSH2 MSH5 MSI1 MSL1 MSMB MSRB1 MSRB2 MSX1 MT1A MTERF2 MTERF3 MTFMT MTFP1 MTG1 MTHFD1L MTHFD2 MTMR11 MTMR14 MTOR MTRR MTX1 MUC20
MVK MVP MX1 MX2 MYBBP1A MYCL MYCN MYCT1 MYH14 MYH7 MYL1 MYLIP MYO16 MYO18B MYO19 MYO1B MYO1G MYO7A MYOM2 MYPOP MYT1L N4BP2 N4BP3 NAA16 NAA30
NAA38 NADSYN1 NAF1 NAGLU NAGPA NALF2 NANOG NANOS1 NAPB NARS2 NCAPD2 NCAPD3 NCCRP1 NCF1 NCKAP1L NCKAP5 NCKIPSD NCLN NDOR1 NDP NDRG2 NDUFA1 NDUFA3 NDUFA6 NDUFAF7
NDUFB1 NDUFB5 NDUFS5 NECAP2 NECTIN2 NEDD4 NEFM NEIL1 NEK1 NEK11 NEK3 NEK6 NEK8 NELFA NELFB NEMP2 NEURL1 NEURL1B NEURL3 NEURL4 NEXMIF NEXN NFATC2 NFATC2IP NFRKB
NFXL1 NFYB NGB NGDN NGFR NHLH2 NHSL2 NHSL3 NICOL1 NIM1K NINL NIP7 NIPAL4 NKAP NKG7 NKIRAS2 NKX2-1 NKX2-4 NKX2-8 NKX3-1 NKX6-1 NLGN1 NLRC3 NLRP7 NME2
NME3 NMNAT1 NMNAT2 NMRAL1 NMT2 NMUR1 NNAT NOAZFP NOB1 NOC4L NOL10 NOL6 NOL8 NOLC1 NOP2 NOPCHAP1 NOS1AP NOS2 NPAS3 NPAT NPC1 NPFF NPHP1 NPLOC4 NPR2
NPRL3 NPSR1 NPTX1 NPTXR NPW NPY1R NR1H2 NR2C1 NR2C2AP NR3C1 NR5A1 NR5A2 NRAP NRARP NRG3 NRIP1 NRIP2 NRIP3 NSD1 NSD2 NSMCE4A NSRP1 NSUN4 NSUN6 NSUN7
NT5C NT5E NT5M NTF4 NTHL1 NTNG1 NTPCR NUAK2 NUB1 NUBP2 NUDC NUDCD3 NUDT1 NUDT14 NUDT16 NUDT17 NUDT2 NUDT5 NUDT6 NUP107 NUP188 NUP35 NUP42 NUP54 NUP62
NXPE3 NXT1 OAS1 OASL OAT OBI1 OBP2B ODAD4 ODF2L OGFOD3 OGG1 OLFM1 OLFML2A OLFML3 OLIG1 ONECUT2 OPLAH OPRK1 OR10A4 OR10Z1 OR4K2 OR51E1 OR51E2 OR51F2 ORAI1
ORAI2 ORAI3 ORC5 OSBP2 OSBPL5 OSGEP OSGEPL1 OSGIN2 OSR1 OSR2 OTC OTOS OTUD6B OTUD7B OTULINL P2RX6 P2RY1 P2RY10 P2RY12 P2RY13 P2RY14 P3H1 P3H3 P4HA2 PABIR2
PACS1 PACSIN1 PAEP PAFAH1B3 PAG1 PAICS PAK1IP1 PAK3 PAMR1 PAOX PAPOLG PAPPA2 PAQR3 PAQR4 PAQR6 PAQR9 PARD6G PARP11 PARP12 PARS2 PARVG PAX4 PBK PCDH1 PCDH17
PCDH19 PCED1A PCGF1 PCGF3 PCGF5 PCGF6 PCID2 PCMT1 PCP4L1 PCSK2 PCSK4 PCSK9 PCYOX1L PDCD7 PDE10A PDE12 PDE1B PDE7B PDE9A PDGFA PDGFRL PDIA2 PDIA5 PDIK1L PDK1
PDP2 PDPN PDYN PDZD7 PDZRN3 PEAR1 PEF1 PENK PER2 PEX13 PEX14 PEX2 PEX3 PFDN2 PFDN6 PFKFB1 PFKFB4 PGAM2 PGAM5 PGAP3 PGLYRP1 PGLYRP2 PGM2L1 PGM3 PGM5
PGP PHC1 PHF1 PHF14 PHF19 PHF23 PHF7 PHF8 PHKB PHLDB2 PHLPP2 PHTF1 PHYHIP PHYKPL PI15 PI16 PIANP PIAS3 PIAS4 PICK1 PIEZO2 PIF1 PIGH PIGL PIGQ
PIK3IP1 PIN1 PIP4K2B PIP4P2 PIR PITX2 PITX3 PKD2L1 PKDCC PKLR PKN3 PKNOX2 PKP1 PLA2G3 PLA2G6 PLAA PLAAT3 PLAG1 PLAUR PLCD1 PLCD3 PLCD4 PLCG1 PLCG2 PLCH1
PLCH2 PLCXD3 PLD2 PLEKHA2 PLEKHG5 PLEKHH2 PLEKHM2 PLEKHO1 PLEKHS1 PLGRKT PLIN3 PLIN4 PLK1 PLP1 PLPP6 PLPP7 PLXND1 PMEPA1 PML PMS2 PNCK PNLIP PNO1 PNPLA3 PNPLA4
PNPLA8 PNPO POFUT1 POFUT2 POGLUT1 POGLUT3 POLB POLD2 POLE POLE3 POLG POLI POLL POLR1A POLR1B POLR1E POLR1F POLR2J POLR3B POLR3C POLR3D POLR3E POLR3F POLR3GL POP4
POU2AF1 POU3F4 POU6F2 PPEF1 PPID PPIL1 PPIP5K1 PPL PPM1G PPM1M PPOX PPP1R10 PPP1R13L PPP1R21 PPP1R26 PPP1R35 PPP1R3D PPP1R3G PPP1R8 PPP1R9B PPP2R2C PPP2R5B PPP2R5D PPP3R1 PPP5C
PRADC1 PRAP1 PRDM1 PRDM10 PRDM12 PRDM15 PRDM5 PRDM6 PRDX4 PREX2 PRF1 PRICKLE2 PRIM1 PRIM2 PRKAB1 PRKAG2 PRKAR1B PRKCG PRKCZ PRKD2 PRKDC PRKG1 PRKG2 PRKRA PRM2
PRMT1 PRMT7 PRMT9 PRND PROCR PROK1 PROM1 PROX1 PRPF31 PRPF40B PRPH PRPS2 PRPSAP1 PRPSAP2 PRR15 PRR19 PRR35 PRRC2B PRRG2 PRRT2 PRRX1 PRSS16 PRSS22 PRSS53 PRSS56
PRUNE2 PSD PSIP1 PSMA2 PSMA5 PSMB9 PSMC2 PSMC6 PSMD14 PSMD9 PSMG4 PTCD2 PTCD3 PTCRA PTGES3 PTGFRN PTGR1 PTH2 PTK2B PTK7 PTPN18 PTPN23 PTPN7 PTPRJ PTPRO
PTPRU PTRH2 PUS7 PUSL1 PVALB PWP1 PWP2 PWWP3A PXDC1 PXDN PXYLP1 PYGB PYM1 PYROXD1 QPCT QPCTL QRFP QRFPR QRICH2 QRSL1 R3HCC1L RAB11FIP1 RAB13 RAB17 RAB20
RAB25 RAB26 RAB27A RAB34 RAB35 RAB3D RAB3IP RAB4B RAB8B RABAC1 RABGEF1 RABGGTA RABL6 RACGAP1 RAD18 RAD51AP1 RAD51B RAD52 RAD54L2 RAF1 RAI2 RALGPS2 RAMP1 RANBP17 RANBP3
RANBP3L RANBP6 RANGRF RAP1GDS1 RARA RARG RARS1 RASA2 RASA3 RASGEF1A RASGEF1B RASGRP3 RASL10A RASL11B RASSF1 RASSF10 RASSF2 RASSF4 RASSF6 RBBP8NL RBFOX2 RBM12B RBM14 RBM15B RBM19
RBM23 RBM27 RBM38 RBM41 RBM42 RBM4B RBM7 RBP1 RCAN2 RCBTB2 RCC1L RCCD1 RCHY1 RCN2 RDH14 RECK RECQL5 REEP1 REL RELL1 RELN REM1 REN REV1 REXO1
RFC1 RFC4 RFFL RFLNB RFWD3 RFXANK RGCC RGP1 RGR RGS1 RGS10 RGS2 RGS4 RGS7 RHBDD1 RHBDD3 RHBDF1 RHBDF2 RHCE RHOA RHOBTB3 RHOD RHOU RILPL2 RIMBP2
RIMKLA RIMKLB RIMS1 RIMS2 RINL RINT1 RIPK1 RIPK3 RIPK4 RIPOR2 RIPPLY1 RITA1 RLF RMC1 RMDN2 RMDN3 RMND1 RNASEH1 RNASEH2B RNASEK RNF114 RNF121 RNF123 RNF135 RNF141
RNF144B RNF151 RNF157 RNF182 RNF183 RNF20 RNF214 RNF222 RNF7 ROBO2 ROBO4 ROR1 RP1L1 RPA1 RPAP1 RPAP3 RPL17-C18orf32 RPL21 RPL22 RPL26L1 RPL3 RPL35 RPL38 RPP25L RPRD1A
RPS11 RPS19 RPS23 RPS27A RPS27L RPS6KA1 RPS6KA5 RPS6KA6 RPTOR RPUSD1 RPUSD3 RRH RRM2 RRN3 RRP1B RRP9 RRS1 RSPO3 RSRC1 RTCA RTN4RL1 RTRAF RTTN RUBCNL RUFY3
RUFY4 RUNX1 RUSC2 RWDD1 RWDD2A RWDD3 RXRG RXYLT1 S100A10 S100A14 S100A6 S100PBP S1PR3 SACK1B SACK1F SACK1G SAE1 SAG SAMD14 SAMD5 SAR1B SARDH SARNP SART3 SASH3
SATB1 SBF1 SBSN SCAF1 SCARA5 SCARF2 SCD SCIMP SCLT1 SCML2 SCN1B SCN2B SCN3A SCN4A SCN5A SCN7A SCN8A SCNM1 SCNN1D SCO2 SCRT1 SCUBE3 SCYL3 SDAD1 SDC3
SDF2L1 SDHD SDR39U1 SDR42E1 SEC11C SEC14L2 SEC22A SEC31B SELENOM SELL SELP SEMA3C SEMA3D SEMA3E SEMA4F SEMA5B SEMA7A SENP2 SEPHS1 SEPTIN9 SERAC1 SERINC2 SERPINA3-2 SERPINA5 SERPINC1
SERPIND1 SERTAD1 SESN2 SETD1B SETD6 SETDB1 SEZ6L SF3B6 SFI1 SFMBT1 SFRP2 SFRP5 SFSWAP SFT2D3 SFTA2 SFXN3 SGCG SGF29 SGMS2 SGSM2 SGSM3 SGTB SH2B1 SH2D3C SH2D4B
SH2D6 SH2D7 SH3BP5 SH3BP5L SH3GLB2 SH3PXD2A SH3TC2 SHARPIN SHB SHE SHISA2 SHISAL1 SHOX2 SHPRH SHROOM2 SHROOM3 SIDT1 SIGLEC5 SIK1 SIM2 SIPA1L2 SIRAL2 SIRT1 SIRT7 SIX2
SKA3 SKIL SKOR2 SLA-DMB SLA-DOA SLAIN1 SLC11A1 SLC12A7 SLC12A9 SLC13A4 SLC18B1 SLC1A7 SLC20A2 SLC22A15 SLC22A16 SLC22A3 SLC22A6 SLC24A2 SLC25A20 SLC25A24 SLC25A25 SLC25A28 SLC25A32 SLC25A33 SLC25A34
SLC25A40 SLC25A47 SLC25A53 SLC26A2 SLC26A5 SLC27A3 SLC27A4 SLC28A1 SLC28A2 SLC28A3 SLC2A13 SLC2A7 SLC30A2 SLC30A8 SLC32A1 SLC35A1 SLC35A2 SLC35A3 SLC35B3 SLC35D1 SLC35D3 SLC35E2 SLC35E4 SLC35F1 SLC35F3
SLC35H1 SLC37A1 SLC38A10 SLC38A11 SLC39A1 SLC41A2 SLC45A1 SLC45A2 SLC45A4 SLC49A3 SLC4A1 SLC4A1AP SLC4A3 SLC4A7 SLC52A3 SLC5A1 SLC60A2 SLC68A1 SLC75A1 SLC8B1 SLC9A9 SLCO1A2 SLCO2B1 SLCO5A1 SLFNL1
SLITRK5 SLPI SLTM SLU7 SLX4 SMAD6 SMAD7 SMARCD2 SMC1A SMC4 SMC6 SMCP SMG5 SMG6 SMIM19 SMIM8 SMLR1 SMN1 SMPD2 SMPD3 SMUG1 SMURF1 SMYD1 SMYD5 SNAP91
SNAPC1 SNRNP35 SNRNP48 SNRPA1 SNRPC SNRPD2 SNRPD3 SNRPE SNRPG SNUPN SNX10 SNX11 SNX12 SNX14 SNX16 SNX18 SNX20 SNX21 SNX25 SNX33 SOAT1 SOCS4 SOCS6 SOCS7 SOHLH1
SORBS3 SORCS1 SORCS3 SORL1 SOST SOSTDC1 SOWAHB SOX11 SOX21 SOX9 SP110 SP4 SP6 SP7 SP9 SPACA4 SPAG5 SPAG8 SPATA13 SPATA18 SPATA20 SPATA3 SPATA6 SPCS1 SPICE1
SPINK4 SPMI SPOCK1 SPR SPRED3 SPRTN SPRY2 SPRY4 SPRYD4 SPSB3 SPSB4 SPTB SRCIN1 SRGAP1 SRM SRP68 SRPK2 SRRD SRSF12 SRXN1 ssc-miR-155-3p ssc-miR-19b ssc-miR-2366 ssc-miR-28-5p ssc-miR-30c-5p
ssc-miR-708-5p ssc-miR-92a SSPN SSR4 SSRP1 SSTR1 SSU72 SSX2IP ST14 ST3GAL5 ST6GALNAC5 ST6GALNAC6 ST8SIA2 STAB1 STAG3 STAP1 STARD10 STARD4 STC1 STEAP1 STEAP3 STEAP4 STIM2 STING1 STIP1
STK10 STK16 STK26 STK32A STK32C STK33 STK40 STMN2 STOML2 STRA8 STRADA STRIP1 STX12 STX1A STXBP1 STXBP5 STXBP6 STYX SUGP2 SUGT1 SULF1 SULT4A1 SUMF1 SUMF2 SUMO3
SUN1 SUPT6H SUSD1 SUSD4 SUV39H1 SVOP SYBU SYDE2 SYMPK SYN2 SYNC SYNDIG1L SYNGR3 SYNJ1 SYNRG SYT13 SYT9 SYTL1 SYTL5 TACO1 TADA1 TAF10 TAF12 TAF13 TAF1A
TAF1B TAF3 TAF4B TAF6L TAF8 TAFA3 TAMALIN TAMM41 TARBP2 TARS1 TASOR2 TATDN1 TATDN3 TBATA TBC1D14 TBC1D15 TBC1D16 TBC1D17 TBC1D22B TBC1D2B TBC1D30 TBC1D31 TBC1D32 TBC1D7 TBC1D8
TBC1D8B TBCB TBCCD1 TBCE TBPL1 TBX15 TBX19 TBX2 TBX4 TCAIM TCAP TCEAL1 TCEAL4 TCEANC2 TCERG1 TCF15 TCF23 TCFL5 TCHHL1 TCHP TCP11L2 TCTN2 TCTN3 TDRD1 TEFM
TELO2 TEN1 TENM3 TENT5B TERF2IP TES TESK2 TEX10 TEX14 TEX44 TEX9 TFAP2A TFE3 TFEB TFF2 TFIP11 TFPT TGDS TGFB2 TGM2 TGM3 TGS1 THAP12 THAP3 THAP4
THAP6 THAP7 THAP9 THBD THEMIS2 THG1L THNSL1 THSD1 THTPA THUMPD2 THUMPD3 THY1 THYN1 TIAM1 TIGAR TIMM10B TIMM22 TIMM29 TIMM8B TIMP1 TINAGL1 TINF2 TIPIN TJAP1 TKTL2
TLCD3B TLDC2 TLE1 TLE2 TLE3 TLK2 TLL1 TLL2 TLN2 TLNRD1 TLR8 TLR9 TM6SF1 TMA16 TMCC1 TMCC2 TMED3 TMED5 TMED6 TMEM101 TMEM102 TMEM107 TMEM108 TMEM109 TMEM114
TMEM126B TMEM129 TMEM131L TMEM132B TMEM138 TMEM139 TMEM145 TMEM151A TMEM151B TMEM154 TMEM158 TMEM160 TMEM168 TMEM170B TMEM177 TMEM178A TMEM181 TMEM201 TMEM204 TMEM208 TMEM220 TMEM229B TMEM230 TMEM234 TMEM237
TMEM239 TMEM242 TMEM25 TMEM252 TMEM255B TMEM26 TMEM266 TMEM38A TMEM39A TMEM40 TMEM42 TMEM45B TMEM51 TMEM52 TMEM54 TMEM63C TMEM65 TMPRSS6 TMTC4 TMUB2 TNC TNFRSF17 TNFRSF19 TNFRSF1A TNFRSF4
TNFSF12 TNFSF15 TNIP1 TNK2 TNNI1 TNPO2 TNS2 TOMM20L TOMM40 TOP3B TOPORS TOR2A TOR4A TP53 TP53I13 TPPP3 TPRG1L TPT1 TPX2 TRABD TRAF2 TRAF3 TRAF3IP2 TRAF7 TRAFD1
TRAIP TRAPPC11 TRAPPC12 TRAPPC14 TRAPPC2B TRDN TREH TREM1 TREX2 TRIB1 TRIM15 TRIM21 TRIM24 TRIM25 TRIM26 TRIM35 TRIM4 TRIM41 TRIM62 TRIM65 TRIM68 TRIM7 TRIM72 TRIP6 TRMT10B
TRMT13 TRMT2B TRMT9B TRNAU1AP TRNT1 TRPC4 TRPM8 TRPV5 TRUB2 TSC2 TSPAN5 TSPAN6 TSPO2 TSR2 TSR3 TSSK4 TSTD1 TSTD2 TSTD3 TTBK2 TTC21B TTC23 TTC24 TTC27 TTC29
TTC36 TTC38 TTC39C TTC4 TTC5 TTC7A TTC9 TTC9B TTF1 TTF2 TTI2 TTL TTLL12 TTPAL TUBA8 TUBB1 TUBB2B TUBGCP2 TUBGCP3 TUBGCP5 TUBGCP6 TUFT1 TULP3 TULP4 TUSC1
